thrombocyte differentiation
Gallus gallus, Gene Ontology annotations

The process in which a relatively unspecialized myeloid precursor cell acquires the specialized features of a thrombocyte, a nucleated cell found in all vertebrates but mammals involved in hemostasis.

Identifier: GO:0002574
Parent terms: is a myeloid cell differentiation
Aspect: biological process
Evidence codes: IEA electronic annotation

Genes annotated directly (1):
- BAP1 (BRCA1 associated protein 1): involved in, IEA
